Set: PMC11074409__F2
Species: Homo sapiens
Database: Harmonizome dataset PFOCR Pathway Figure Associations 2024
Description: Activity of probiotics, synbiotics and postbiotics (Pathway Figure Optical Character Recognition, )
Study: PMC11074409
Link: https://pfocr.wikipathways.org/figures/PMC11074409__F2.html
Set type: pathway
Association: protein-pathway associations extracted from figures in published literature
Measurement: association by literature curation

Genes (9):
- BAX (BCL2 associated X, apoptosis regulator)
- BCL2 (BCL2 apoptosis regulator)
- CTNNB1 (catenin beta 1)
- IFNG (interferon gamma)
- IL10 (interleukin 10)
- IL4 (interleukin 4)
- IL6 (interleukin 6)
- MT-CO2 (mitochondrially encoded cytochrome c oxidase II)
- TP53 (tumor protein p53)
